GO term: spliceosomal complex assembly
Species: Homo sapiens
Database: Gene Ontology annotations
Description: The aggregation, arrangement and bonding together of a spliceosomal complex, a ribonucleoprotein apparatus that catalyzes nuclear mRNA splicing via transesterification reactions.
Identifier: GO:0000245
Parent terms: is a protein-RNA complex assembly; part of mRNA splicing, via spliceosome
Child terms with annotated genes: mRNA branch site recognition (14); cis assembly of pre-catalytic spliceosome (2); mRNA splice site recognition (47); U2-type prespliceosome assembly (25)
Aspect: biological process
Evidence codes: IBA biological aspect of ancestor; IDA direct assay; IEA electronic annotation; IMP mutant phenotype; NAS non-traceable author statement; TAS traceable author statement

Genes annotated directly (32):
- CRNKL1 (crooked neck pre-mRNA splicing factor 1): involved in, IDA PMID:12084575; IBA
- DDX1 (DEAD-box helicase 1): involved in, NAS PMID:7689221
- DDX39B (DExD-box helicase 39B): involved in, IDA PMID:18593880
- GCFC2 (GC-rich sequence DNA-binding factor 2): involved in, IMP PMID:24304693
- GEMIN2 (gem nuclear organelle associated protein 2): involved in, TAS PMID:9323129; IEA
- GEMIN6 (gem nuclear organelle associated protein 6): involved in, IEA
- NCBP1 (nuclear cap binding protein subunit 1): involved in, IMP PMID:23793891
- PRPF19 (pre-mRNA processing factor 19): involved in, IMP PMID:16332694
- PRPF3 (pre-mRNA processing factor 3): involved in, NAS PMID:39068178
- PRPF4 (pre-mRNA splicing tri-snRNP complex factor PRPF4): involved in, NAS PMID:39068178
- PRPF6 (pre-mRNA processing factor 6): involved in, NAS PMID:10788320
- RBM5 (RNA binding motif protein 5): involved in, IDA PMID:18951082
- RSRP1 (arginine and serine rich protein 1): involved in, IDA PMID:34042961
- SCAF11 (SR-related CTD associated factor 11): involved in, IDA PMID:9447963; IBA
- SF1 (splicing factor 1): involved in, NAS PMID:8752089
- SF3B1 (splicing factor 3b subunit 1): involved in, IDA PMID:36104565; IEA; IBA
- SMN1 (survival of motor neuron 1, telomeric): involved in, NAS PMID:9323129; IMP PMID:9845364
- SNRPB (small nuclear ribonucleoprotein polypeptides B and B1): involved in, NAS PMID:39068178
- SNRPD1 (small nuclear ribonucleoprotein D1 polypeptide): involved in, NAS PMID:39068178; TAS PMID:7527560
- SNRPD2 (small nuclear ribonucleoprotein D2 polypeptide): involved in, NAS PMID:39068178; TAS PMID:7527560
- SNRPD3 (small nuclear ribonucleoprotein D3 polypeptide): involved in, NAS PMID:39068178
- SNRPE (small nuclear ribonucleoprotein polypeptide E): involved in, NAS PMID:2974536; NAS PMID:39068178
- SNRPF (small nuclear ribonucleoprotein polypeptide F): involved in, NAS PMID:39068178
- SNRPG (small nuclear ribonucleoprotein polypeptide G): involved in, NAS PMID:39068178; NAS PMID:7744013
- SNU13 (small nuclear ribonucleoprotein 13): involved in, NAS PMID:39068178
- SRPK1 (SRSF protein kinase 1): involved in, IBA
- SRPK2 (SRSF protein kinase 2): involved in, IDA PMID:9472028; IBA; IEA
- SRPK3 (SRSF protein kinase 3): involved in, IBA
- TXNL4A (thioredoxin like 4A): involved in, TAS PMID:10610776
- U2AF2 (U2 small nuclear RNA auxiliary factor 2): involved in, IBA
- USP39 (ubiquitin specific peptidase 39): involved in, TAS PMID:10022888; IMP PMID:11350945; IEA; IBA
- ZRSR2 (zinc finger CCCH-type, RNA binding motif and serine/arginine rich 2): involved in, IMP PMID:21041408

Complexes and other annotated entities (1):
- U4 small nuclear ribonucleoprotein complex: involved in, NAS PMID:39068178

Further genes annotated to more specific terms (75):
- BUD13 (BUD13 spliceosome associated protein)
- CELF1 (CUGBP Elav-like family member 1)
- CELF2 (CUGBP Elav-like family member 2)
- CELF3 (CUGBP Elav-like family member 3)
- CELF4 (CUGBP Elav-like family member 4)
- CELF5 (CUGBP Elav-like family member 5)
- CELF6 (CUGBP Elav-like family member 6)
- DDX23 (DEAD-box helicase 23)
- DDX42 (DEAD-box helicase 42)
- DDX46 (DEAD-box helicase 46)
- Homo sapiens (human) HSALNT0209346
- Homo sapiens (human) HSALNT0278423
- Homo sapiens (human) ncRNA
- Homo sapiens (human) non-protein coding lnc-SERHL2-4:1
- Homo sapiens (human) non-protein coding lnc-SERHL2-4:2
- Homo sapiens (human) novel transcript
- Homo sapiens (human) novel transcript, antisense to SNX6
- Homo sapiens (human) RNA, U11 small nuclear
- Homo sapiens (human) RNA, U12 small nuclear
- HTATSF1 (HIV-1 Tat specific factor 1)
- ISY1 (ISY1 spliceosome associated protein)
- KHDC4 (KH domain containing 4, pre-mRNA splicing factor)
- LINC00471 (long independently transcribed non-coding RNA 471)
- LINC00869 (long independently transcribed non-coding RNA 869)
- LINC00910 (long independently transcribed non-coding RNA 910)
- LINC01138 (long independently transcribed non-coding RNA 1138)
- LINC01780 (long independently transcribed non-coding RNA 1780)
- LINC03126 (long independently transcribed non-coding RNA 3126)
- LOC100128988 (uncharacterized LOC100128988)
- LOC105370449 (uncharacterized LOC105370449)
- LOC105375683 (uncharacterized LOC105375683)
- LOC107984784 (uncharacterized LOC107984784)
- LOC124904135 (U2 spliceosomal RNA)
- LOC124904137 (U2 spliceosomal RNA)
- LOC124904613 (U1 spliceosomal RNA)
- LOC124905314 (uncharacterized LOC124905314)
- LOC124906376 (uncharacterized LOC124906376)
- LUC7L (LUC7 like)
- LUC7L2 (LUC7 like 2, pre-mRNA splicing factor)
- LUC7L3 (LUC7 like 3 pre-mRNA splicing factor)
- NOL3 (nucleolar protein 3)
- OVAAL (ovarian adenocarcinoma amplified long non-coding RNA)
- PHF5A (PHD finger protein 5A)
- PRPF39 (pre-mRNA processing factor 39)
- PSIP1 (PC4 and SRSF1 interacting protein 1)
- PUF60 (poly(U) binding splicing factor 60)
- PVT1 (Pvt1 oncogene)
- RBMX2 (RNA binding motif protein X-linked 2)
- RNVU1-30 (RNA, variant U1 small nuclear 30)
- SETX (senataxin)
- SF3A1 (splicing factor 3a subunit 1)
- SF3A2 (splicing factor 3a subunit 2)
- SF3A3 (splicing factor 3a subunit 3)
- SF3B2 (splicing factor 3b subunit 2)
- SF3B3 (splicing factor 3b subunit 3)
- SF3B4 (splicing factor 3b subunit 4)
- SF3B5 (splicing factor 3b subunit 5)
- SF3B6 (splicing factor 3b subunit 6)
- SFSWAP (splicing factor SWAP)
- SLU7 (spliceosome associated SLU7)
- SNIP1 (Smad nuclear interacting protein 1)
- SNRNP200 (small nuclear ribonucleoprotein U5 subunit 200)
- SNRPA1 (small nuclear ribonucleoprotein polypeptide A')
- SNRPB2 (small nuclear ribonucleoprotein polypeptide B2)
- SNRPC (small nuclear ribonucleoprotein polypeptide C)
- SRSF1 (serine and arginine rich splicing factor 1)
- SRSF10 (serine and arginine rich splicing factor 10)
- SRSF12 (serine and arginine rich splicing factor 12)
- SRSF5 (serine and arginine rich splicing factor 5)
- SRSF6 (serine and arginine rich splicing factor 6)
- SRSF9 (serine and arginine rich splicing factor 9)
- TAF12-DT (TAF12 divergent transcript)
- TTTY14 (testis expressed transcript, Y-linked 14)
- WEE2-AS1 (WEE2 antisense RNA 1)
- YTHDC1 (YTH N6-methyladenosine RNA binding protein C1)
